Organism: Homo sapiens
Source: DSigDB
Evidence: ChEMBL activity

Targets (5):
- HIF1A (hypoxia inducible factor 1 subunit alpha): Potency 12589.3 nM
- CYP2C9 (cytochrome P450 family 2 subfamily C member 9): Potency 501.2 nM
- CYP1A2 (cytochrome P450 family 1 subfamily A member 2): AC50 15848.9 nM
- HSD17B10 (hydroxysteroid 17-beta dehydrogenase 10): Potency 39810.7 nM
- CYP2C19 (cytochrome P450 family 2 subfamily C member 19): Potency 316.2 nM

Compound: L-655,240
